# mantle zone of r3Co

Organism: Mus musculus
Source: Enrichr library Allen Brain Atlas
Set type: genes expressed above or below the brain average in a brain structure
Resource: http://www.brain-map.org/

Up-regulated or higher (301):
Vsx1, Ccdc85a, Otx2, Elmo3, Arhgef19, Hic1, Pold4, Slc2a5, Rgs1, Erbin, Kcne2, Clec4n, Grxcr2, Rtel1, Fbxw8, Slc12a7, Fzd4, LOC81691, Gldn, Morc1, Gemin6, Cenph, Cep295nl, Fcer1a, Cdh15,
Adgrf3, Anxa9, Col8a1, C2ORF40, Svep1, Gsx1, Asb2, Syvn1, Steap4, Slc46a1, Tor3a, Or51s1, Dennd10, Rinl, Tax1bp3, Adgrf2, Ccdc63, Grin2c, Chrna9, Arhgef12, Lgals3, Tmem232, Alkbh4, Pcolce, Cysltr1,
Ctnna1, Lrat, Foxd1, Trpm3, Trpv4, Gprc5c, Ace, Ooep, Gpr119, TP53BP2, Elf2, Ndp, Spatc1, Tlx1, Lpp, Fbxl9, Chrac1, Asb11, Tcn2, Notch2, Spryd4, Notch3, Wdr86, CYP2F1, Eng,
Gng5, Laptm4a, Prlr, Bcam, Ngfr, Sostdc1, Pggt1b, Vcam1, C12ORF71, Hp, Ston1, Saxo2, Stk17b, Strc, Dipk1c, Nrm, Osgin1, Or52b4, Aqp5, Gzma, Cxcr5, Mafb, Sdr9c7, Unc5cl, St7,
Naf1, Mad2l2, Glb1l2, Cdh3, Id1, Slc22a4, Zfp488, Cdc37, Kank2, Birc5, Ca7, Chst14, Stk24, Ifne, Emx2, Pou2f3, TMEM110-MUSTN1, Vwa3a, Il1a, C6ORF165, Cd28, Tekt4, Ccr6, Pnma3, Nat2,
LOC100130301, KIAA0247, Taf4b, Or6a2, Tmem186, Col9a3, Foxd4, Fmn1, Slc24a5, F13a1, Tfap4, Pkn2, Muc6, Whrn, Abca4, P2ry13, Mageb1, Edar, Yipf6, Folr1, S1pr3, Mtus1, Serpinh1, Or6k2, Cd74,
Nfe2, Pag1, Kcnk18, Xcl1, Gsx2, Gng13, Tmem120b, Pygm, Slc26a2, Mpp7, Ptpn6, Atad2b, Synrg, Mrc2, Fkbp7, Fignl1, Rtl4, Tbc1d7, Adgrg4, Mapk1ip1l, Lrrc8a, LOC100507656, Ing3, C10ORF76, Esam,
Tas2r146-ps1, Cox4i2, Wfdc2, Unc13d, Slc16a9, Eef1akmt2, Pou2f1, Taf5, Smc1b, KIAA1614, C1ORF115, Fzd9, Tssc4, Mex3a, Kcnk7, Hoxa9, ZNF267, Ms4a3, Fbxl21, Col8a2, Cep70, C8b, Styk1, Cldn1, Cryba2,
Tfpi2, Nrtn, Lmx1b, Ldaf1, Naalad2, Serpinb9, Ctsc, Pbxip1, Pcgf1, Jmjd8, Ube2d2a, Cntn5, Stxbp3, Sprr3, C3ORF18, Epn3, ZNF627, Nfya, Ggh, Atp2a3, TTC30A, Cdh17, ZNF175, Dnajc5g, Inhbb,
Gbp2, Slc2a10, Alpl, Rptn, Mthfd1l, Wdsub1, Prpf4, Nrarp, Nol10, Rbp1, Slc39a2, Snx24, Tmem154, C2ORF50, Ccdc126, Sox6, Nbr1, Pgpep1, Lcorl, Dctd, Adgra2, Acer2, Pomc, Slc22a14, Stard13,
ACSM2A, Il6, C15ORF43, Sh2d4b, Suv39h2, Myh14, Lif, DAZ2, Mpped2, Igfbp2, Lpxn, CYP4F12, Klrb1, Gnat3, Cab39l, Ephx1, Chd7, Tube1, Renbp, Antxrl, Ezr, Psd2, Bnc1, Slc25a31, Cldn2,
Ccdc117, Elovl2, Xkr8, Syce3, Or51b6, Ncr1, Dmrt3, Cyp20a1, Sspo, Pth1r, Gosr1, Kcnq4, Tex13a, F5, Vwa5b1, Plag1, Ackr5, Mr1, Wls, Cass4, Ube3b, CXORF65, Rhbdf2, Adgrg3, Hpgd,
Tek

Down-regulated or lower (300):
Aatf, Dcc, Abi1, Actr8, Adcyap1r1, Adgra1, Aff4, Agl, Akap11, Alg5, Hap1, Arl16, Arnt2, Arvcf, Astn1, Ate1, Atg9b, Atp2b4, Atp8a1, B3GNT1, B4galnt2, Bank1, Bbs4, Begain, Bhlhb9,
Brd1, C11ORF73, C12ORF45, C12ORF50, C19ORF66, C3ORF67, C6ORF62, Cacna1b, Cacna1e, Camkk1, Cd200, Cdh10, Cdh13, Cdh8, Cdk10, Cdk4, Cer1, Chd5, Chfr, Cib2, Cidea, Clcn1, Clcn2, Clcnkb, Clspn,
Cnnm1, Cnpy3, Copg2, Cpne6, Creg2, Creld2, Crhbp, Csmd3, Cspg5, Ctns, Dbndd2, Dcaf7, Dcp1b, Dguok, Dhx9, Donson, Dpysl5, Dusp11, Dusp7, Dynll1, Ehd2, Eif2s2, Eif3e, Ephb6, Erp44,
Esd, Fam50a, Fam76a, Farsb, Fat3, Fbxl2, Fbxo10, Fbxo25, Fbxw11, Fbxw2, Fgf23, Fscn1, Fubp3, Fxyd6, Fzr1, Gap43, Garnl3, Gdf3, Gnao1, Gnl2, Golga5, Gpm6a, Gpr107, Gps1, Grb2,
Grid1, Grin3a, Grm7, Gtpbp4, Ngb, Haus6, Hdgfl3, Helt, Herc1, Hjv, Hnrnpab, Hpcal4, Htt, Ica1l, Ids, Ift172, Jag2, Jpt1, Jund, Katnal1, Kcnn3, Kidins220, Klhl7, L1cam, L3mbtl1, Lhfpl4,
Lmod3, LOC728392, Lrrc4b, Lrrc7, Ly6h, Lyrm4, Man1b1, Map6d1, Mapk11, Mapt, Mboat7, Mecp2, Med11, Med12l, Meox2, Mid1, Mid2, Mospd3, Mrm2, Mrpl50, Mrps5, Myef2, Ncam1, Ncoa5, Nectin2,
Nfatc2, Nfrkb, Nlgn1, Nsf, Nub1, Nudcd1, Nudt11, Nxph1, Ogfod1, Olfm2, Oprl1, Oscp1, P4htm, Pafah1b1, Pam, Pamr1, Pcdh11x, Pcdh19, Pcnp, Pdpk1, Pdxp, Pgam5, Phax, Phka1, Phlpp2,
Pias2, Pilra, Pitx1, Pja2, Pkd1l1, Pkia, Pld3, Plp2, Ppp1cb, Ppp2r1a, Ppp3ca, Prkg2, Prmt1, Prpf18, Prrc2b, Psd, Ptbp2, Ptp4a1, Ptprg, Ptpro, Pym1, Rab26, Rab2a, Rab3gap1, Ralyl,
Rasgef1a, Rasgrf2, Rasgrp2, Rbbp7, Rbbp9, Rerg, Rgs17, Rgs9, Rhov, Rnf168, Rnpep, Rpl21, Rpl37a, Rps11, Rps6ka4, Rtl1, Sack1f, Scn2a, Scn3b, Sdf4, Sema4f, Set, Sez6l, Sgsm2, Sh3glb2,
Shc3, Shisa9, Sigirr, Sim2, Slc1a4, Slc24a3, Slc7a4, Slf2, Smarca1, Snapc2, Snrpa1, Sox12, Spock3, Sppl3, Spred3, Sprn, Srek1, Srsf3, St6galnac5, St8sia3, Stard3nl, Stard4, Sub1, Susd2, Svop,
Tafa5, Tcerg1l, Tet2, Tfap2c, Tfe3, Timcc, Timm23, Tll2, Tmeff2, Tmem179, Tmem201, Tmem50a, Tmem79, Tppp, Tpst1, Trerf1, Trp53bp1, Trub2, Ttc7, Ttyh3, Txndc17, Ube2q2, Unc13a, Usp14, Usp27x,
Usp29, Vapa, Vezf1, Vgf, Vstm2b, Wac, Wdr6, Wipf2, Wrnip1, Xpnpep1, Ylpm1, Zcchc12, Zcchc18, Zfp1, Zfp57, Zfp628, Zfp74, Zfr2, Zfyve16, Zmym2, Zmym5, Zmym6, ZNF483, ZNF773
